dusp10
Homo sapiens, Harmonizome dataset GeneRIF Biological Term Annotations

dual specificity phosphatase 10. Dual specificity protein phosphatases inactivate their target kinases by dephosphorylating both the phosphoserine/threonine and phosphotyrosine residues. They negatively regulate members of the MAP kinase superfamily, which is associated with cellular proliferation and differentiation. Different members of this family of dual specificity phosphatases show distinct substrate specificities for MAP kinases, different tissue distribution and subcellular localization, and different modes of expression induction by extracellular stimuli. This gene product binds to and inactivates p38 and SAPK/JNK. Alternative splicing results in multiple transcript variants. [provided by RefSeq, Apr 2014] (NCBI Entrez Gene Database, 11221)

Set type: biological term
Association: gene-biological term associations from literature-supported statements describing functions of genes
Measurement: association by literature curation

Genes (4):
- ATF2 (activating transcription factor 2)
- DUSP1 (dual specificity phosphatase 1)
- DUSP10 (dual specificity phosphatase 10)
- PYCARD (PYD and CARD domain containing)
